Cell type: Glioma stem cell, Brain, Glioblastoma
Species: Mus musculus
Database: CellMarker 2.0
Papers: Long Noncoding RNA HOTAIRM1 Maintains Tumorigenicity of Glioblastoma Stem-Like Cells Through Regulation of HOX Gene Expression. Neurotherapeutics : the journal of the American Society for Experimental 2019 (PMID 31691127)
Tissue: Brain
Condition: Glioblastoma

Marker genes (1):
- Prom1 (prominin 1): reported as CD133; experiment (PMID 31691127)
